Organism: Mus musculus
Source: Rat Genome Database disease ontology annotations
Evidence codes: IAGP association of genotype and phenotype; ISO sequence orthology

Genes annotated directly (2):
- Cdh23 (cadherin related 23 (otocadherin)): ISO from ClinVar PMID:24033266; ISO from ClinVar PMID:25741868; ISO from ClinVar PMID:25991456
- Psap (prosaposin): IAGP from MouseDO; ISO from CTD; ISO from OMIM; 2 more

Disease: combined saposin deficiency
A sphingolipidosis characterized by absence of expression of both isoforms of PSAP (SAP1 and SAP2) resulting in hepatosplenomegaly and severe neurological disease that has material basis in homozygous or compound heterozygous mutation in PSAP on 10q22.1.
Identifier: DOID:0111330
Synonyms: COMBINED PSAP DEFICIENCY; combined SAP deficiency; encephalopathy due to prosaposin deficiency; prosaposin deficiency; PSAPD; SPHINGOLIPID ACTIVATOR PROTEIN 1 DEFICIENCY
Parent terms: is a metachromatic leukodystrophy
